Organism: Rattus norvegicus
Source: Alliance of Genome Resources disease annotations
Evidence codes: IEA electronic annotation

Associated genes (1):
- Topors (TOP1 binding arginine/serine rich protein, E3 ubiquitin ligase): implicated via orthology, IEA based on TOPORS (Hsa)

Disease: retinitis pigmentosa 31
A retinitis pigmentosa that has material basis in mutation in the TOPORS gene on chromosome 9p21.
Identifier: DOID:0110391
Synonyms: RP31; TOPORS-related condition; TOPORS-RELATED DISORDERS; TOPORS-related retinopathy
Parent terms: is a retinitis pigmentosa
